Shortened PR interval
Homo sapiens, DisGeNET, all sources

UMLS: C0520878
Class: Finding

Score 0.1 to 0.3 (6):
CACNA1S GAA GABRA3 PRKAG2 TRPM4 KCNJ18
